# main body follicle cell

Organism: Drosophila melanogaster
Source: Alliance of Genome Resources curated wild-type expression

Follicle cell that overlies the oocyte (Wu et al., 2008). Along with the posterior terminal follicle cells they form a columnar epithelium from stage 10, which deposits eggshell components (Wu et al., 2008). These cells are connected to one another by ring canals (Airoldi et al., 2011).

Genes expressed here (51):
- 18w (18 wheeler): (adult stage, in situ reporter) PMID:2855515; (oogenesis stage S10A, RNA in situ) PMID:16607637; 5 more
- Actbeta (Activin-beta): (oogenesis stage S10, RNA in situ) PMID:18820452
- Akr1B (Aldo-keto reductase 1B): (oogenesis, in situ reporter); (adult stage, in situ reporter)
- alpha-Spec (alpha Spectrin): (oogenesis stage S9, immunohistochemistry) PMID:10772800; (adult stage, immunohistochemistry) PMID:10772800
- bbg (big bang): (oogenesis stage S10, immunohistochemistry) PMID:16423565; (adult stage, immunohistochemistry) PMID:16423565
- br (broad): (adult stage, immunohistochemistry) PMID:23972992; (oogenesis, immunohistochemistry) PMID:23972992
- Cad74A (Cadherin 74A): (oogenesis stage S10B, RNA in situ) PMID:18817893; (oogenesis stage S13, RNA in situ) PMID:18817893; 9 more
- Cad86C (Cadherin 86C): (oogenesis stage S12, RNA in situ) PMID:18817893; (oogenesis stage S11, RNA in situ) PMID:18817893
- Cad87A (Cadherin 87A): (oogenesis stage S13, RNA in situ) PMID:18817893; (oogenesis stage S12, RNA in situ) PMID:18817893; 5 more
- Cad88C (Cadherin 88C): (oogenesis stage S10B, RNA in situ) PMID:18817893; (oogenesis stage S11, RNA in situ) PMID:18817893; 1 more
- Cad99C (Cadherin 99C): (oogenesis stage S13A, immunohistochemistry) PMID:16507588; (oogenesis stage S4, RNA in situ) PMID:18817893; 35 more
- Cals (Calsyntenin): (oogenesis stage S13B, RNA in situ) PMID:18817893; (oogenesis stage S12A, RNA in situ) PMID:18817893; 14 more
- CG1631 (uncharacterized protein): (oogenesis stage S11, in situ reporter) PMID:12324946; (oogenesis stage S10, in situ reporter) PMID:12324946; 6 more
- Cp15 (Chorion protein 15): (adult stage, RNA in situ) PMID:24109603; (oogenesis stage S11, RNA in situ) PMID:24109603; 2 more
- Cp16 (Chorion protein 16): (adult stage, RNA in situ) PMID:24109603; (oogenesis stage S12, RNA in situ) PMID:24109603; 1 more
- Cp18 (Chorion protein 18): (oogenesis stage S12, RNA in situ) PMID:24109603; (oogenesis stage S10, RNA in situ) PMID:24109603; 3 more
- Cp19 (Chorion protein 19): (oogenesis stage S12, RNA in situ) PMID:24109603; (adult stage, RNA in situ) PMID:24109603; 1 more
- Cp36 (Chorion protein 36): (oogenesis stage S12, RNA in situ) PMID:24109603; (adult stage, RNA in situ) PMID:24109603; 1 more
- Cp38 (Chorion protein 38): (oogenesis stage S11, RNA in situ) PMID:24109603; (oogenesis stage S10B, RNA in situ) PMID:24109603; 1 more
- Cp7Fa (Chorion protein a at 7F): (oogenesis stage S12, RNA in situ) PMID:24109603; (oogenesis stage S11, RNA in situ) PMID:24109603; 1 more
- Cp7Fb (Chorion protein b at 7F): (oogenesis stage S11, RNA in situ) PMID:24109603; (oogenesis stage S10B, RNA in situ) PMID:24109603; 2 more
- Cp7Fc (Chorion protein c at 7F): (oogenesis stage S11, RNA in situ) PMID:24109603; (oogenesis stage S12, RNA in situ) PMID:24109603; 2 more
- ct (cut): (oogenesis stage S10B, immunohistochemistry) PMID:20450903
- D2hgdh (D-2-hydroxyglutaric acid dehydrogenase): (oogenesis stage S13C, in situ reporter) PMID:12324946; (oogenesis stage S14, in situ reporter) PMID:12324946; 11 more
- ed (echinoid): (adult stage, immunohistochemistry) PMID:23972992; (oogenesis, immunohistochemistry) PMID:23972992
- Eip78C (Ecdysone-induced protein 78C): (oogenesis stage S12, in situ reporter) PMID:25624267; (oogenesis stage S10B, in situ reporter) PMID:25624267; 6 more
- eya (eyes absent): (adult stage, immunohistochemistry) PMID:27836963; (adult stage, immunohistochemistry) PMID:23610413; 2 more
- H15 (H15): (oogenesis stage S9, in situ reporter) PMID:23972992; (oogenesis stage S10A, immunohistochemistry) PMID:23972992; 8 more
- ItgaPS5 (Integrin alphaPS5 subunit): (oogenesis stage S12, RNA in situ) PMID:19035354; (oogenesis stage S11, RNA in situ) PMID:19035354
- jim (jim): (oogenesis stage S13B, RNA in situ) PMID:10446279; (oogenesis stage S13, transcript expression) PMID:10446279; 42 more
- kug (kugelei): (oogenesis stage S9, RNA in situ) PMID:18817893; (oogenesis stage S8, RNA in situ) PMID:18817893
- Met (Methoprene-tolerant): (adult stage, in situ reporter) PMID:28522854
- mew (multiple edematous wings): (oogenesis, immunohistochemistry) PMID:19035354
- mid (midline): (oogenesis stage S10A, immunohistochemistry) PMID:23972992; (oogenesis stage S10B, immunohistochemistry) PMID:23972992; 3 more
- mirr (mirror): (adult stage, RNA in situ) PMID:17360774; (oogenesis stage S9, RNA in situ) PMID:17360774; 1 more
- mys (myospheroid): (oogenesis, immunohistochemistry) PMID:19035354
- nuf (nuclear fallout): (oogenesis, immunohistochemistry) PMID:27231092; (adult stage, immunohistochemistry) PMID:27231092
- PH4alphaEFB (prolyl-4-hydroxylase-alpha EFB): (oogenesis stage S10, in situ reporter) PMID:28610887; (oogenesis stage S9, in situ reporter) PMID:28610887
- PIG-T (Phosphatidylinositol glycan anchor biosynthesis class T): (oogenesis stage S13, in situ reporter) PMID:12324946; (oogenesis stage S12B, in situ reporter) PMID:12324946; 14 more
- pip (pipe): (oogenesis stage S9, in situ reporter) PMID:11959829; (oogenesis stage S10, in situ reporter) PMID:11959829
- Prat (Phosphoribosylamidotransferase): (oogenesis stage S10, immunohistochemistry) PMID:15611171
- Psa (Puromycin sensitive aminopeptidase): (oogenesis stage S4, immunohistochemistry) PMID:11819115; (oogenesis stage S5, immunohistochemistry) PMID:11819115; 7 more
- Rab11 (Rab11): (oogenesis, immunohistochemistry) PMID:27231092; (adult stage, immunohistochemistry) PMID:27231092
- sad (shadow): (oogenesis stage S10, immunohistochemistry) PMID:27310920; (adult stage, immunohistochemistry) PMID:27310920
- scb (scab): (oogenesis stage S13, immunohistochemistry) PMID:19035354
- Six4 (Six4): (adult stage, immunohistochemistry) PMID:27836963; (oogenesis, immunohistochemistry) PMID:27836963
- sty (sprouty): (oogenesis stage S10, immunohistochemistry) PMID:21750363
- ttk (tramtrack): (oogenesis stage S10B, immunohistochemistry) PMID:18779369
- Vha16-1 (Vacuolar H[+] ATPase 16kD subunit 1): (oogenesis stage S9, immunohistochemistry) PMID:25591552; (oogenesis stage S10, immunohistochemistry) PMID:25591552
- Vm26Ab (Vitelline membrane 26Ab): (oogenesis stage S10B, RNA in situ) PMID:16372348; (oogenesis stage S10B, immunohistochemistry) PMID:16372348
- Vm32E (Vitelline membrane 32E): (oogenesis stage S10B, RNA in situ) PMID:16372348; (oogenesis stage S10B, immunohistochemistry) PMID:16372348; 1 more

Further genes annotated to more specific terms (11):
- RapGAP1 (Rap GTPase activating protein 1)
- rdgB (retinal degeneration B)
- rho (rhomboid)
- shg (shotgun)
- hang (hangover)
- Atpalpha (Na pump alpha subunit)
- ck (crinkled)
- emc (extra macrochaetae)
- Pax (Paxillin)
- CG6340 (uncharacterized protein)
- slmb (supernumerary limbs)

Identifier: FBbt:00005402
Synonyms: central main body follicle cell; MBFC; oocyte associated follicle cell
Parent terms: is a follicle cell; part of oocyte associated follicular epithelium
Child terms with annotated genes: dorsal appendage forming follicle cell (27)
